Gene list: amylase activity (GO:0016160)
Species: Drosophila melanogaster
Database: FlyEnrichr library GO Molecular Function 2018
Set type: genes annotated to a Gene Ontology molecular function

Genes (13):
- Amy-d (Amylase distal)
- Amy-p (Amylase proximal)
- Amyrel (Amylase related)
- Mal-A1 (Maltase A1)
- Mal-A2 (Maltase A2)
- Mal-A3 (Maltase A3)
- Mal-A4 (Maltase A4)
- Mal-A5 (Maltase A5)
- Mal-A6 (Maltase A6)
- Mal-A7 (Maltase A7)
- Mal-A8 (Maltase A8)
- Mal-B1 (Maltase B1)
- Mal-B2 (Maltase B2)
